GNF-PF-3756
Homo sapiens, DGIdb

Targets (6):
- ATAD5 (ATPase family AAA domain containing 5): DTC
- BAZ2B (bromodomain adjacent to zinc finger domain 2B): DTC
- MAPK1 (mitogen-activated protein kinase 1): DTC
- MAPT (microtubule associated protein tau): DTC
- NFE2L2 (NFE2 like bZIP transcription factor 2): DTC
- TARDBP (TAR DNA binding protein): DTC
